# spina bifida

Organism: Mus musculus
Source: Alliance of Genome Resources disease annotations
Evidence codes: IEA electronic annotation; TAS traceable author statement

A neural tube defect that is characterized by incomplete closing of the spine and membranes around the spinal cord during early development.

Associated genes (15):
- Actl6a (actin-like 6A): marker via orthology, IEA based on Actl6a (Rno)
- Actl6b (actin-like 6B): marker via orthology, IEA based on Actl6b (Rno)
- Apex1 (apurinic/apyrimidinic endonuclease 1): implicated via orthology, IEA based on APEX1 (Hsa)
- Fkbp8 (FK506 binding protein 8): implicated, TAS (Fkbp8<Gt(OST287985)Lex>) PMID:18003640
- Gli1 (GLI-Kruppel family member GLI1): marker via orthology, IEA based on GLI1 (Hsa)
- Gli2 (GLI-Kruppel family member GLI2): implicated via orthology, IEA based on GLI2 (Hsa)
- Mthfd1 (methylenetetrahydrofolate dehydrogenase (NADP+ dependent), methenyltetrahydrofolate cyclohydrolase, formyltetrahydrofolate synthase): implicated via orthology, IEA based on MTHFD1 (Hsa)
- Mthfr (methylenetetrahydrofolate reductase): implicated via orthology, IEA based on MTHFR (Hsa)
- Mtr (5-methyltetrahydrofolate-homocysteine methyltransferase): implicated via orthology, IEA based on MTR (Hsa)
- Mtrr (5-methyltetrahydrofolate-homocysteine methyltransferase reductase): implicated via orthology, IEA based on MTRR (Hsa)
- Ptch1 (patched 1): marker via orthology, IEA based on PTCH1 (Hsa)
- Rnf2 (ring finger protein 2): marker via orthology, IEA based on Rnf2 (Rno)
- Runx1 (runt related transcription factor 1): implicated via orthology, IEA based on Runx1 (Rno)
- Suz12 (SUZ12 polycomb repressive complex 2 subunit): marker via orthology, IEA based on Suz12 (Rno)
- Zic3 (zinc finger protein of the cerebellum 3): implicated via orthology, IEA based on zic3 (Dre)

Further genes annotated to more specific terms (5):
Notch3, Slc2a1, Tmem67, Vangl1, Zbtb16

Identifier: DOID:0080016
Synonyms: cleft spine; open spine; rachischises; rachischisis; schistorrhachis; Spina Bifidas
Parent terms: is a neural tube defect
Child terms with annotated genes: myelomeningocele (1); meningocele (4)
